Zfat (zinc finger and AT hook domain containing)
Mus musculus, DoRothEA, low-confidence levels D and E

Confidence scale: A (highest, curated) to E (lowest, predicted from motifs or co-expression)

Confidence E, positive mode of regulation (270):
Prim2, Acot5, Sp2, Uggt1, Kat5, Mettl13, Parp1, Unc13b, Tfip11, Btd, Ncapg2, Paf1, Pnma1, Szrd1, Ctnnbl1, Eefsec, Ctcf, Ap1m1, Tdpoz7, Tti2, Taf6, Rptor, Enox2, Bltp2, Tcof1,
Ints7, Sf3a1, Polr1a, Hcfc1, Chmp7, Nudt9, Armh3, Huwe1, Prkdc, Hnrnpul1, Svil, Clpb, Prdm11, Arhgef11, Rab8a, Spryd3, Sphk2, Tdpoz5, Tmed1, Ergic3, Smarcb1, Rgp1, Med16, Acot3, Ddb1,
Ambra1, Mxd1, Rnf123, Ino80, Usp5, Rnf41, Zfp438, Elp3, Ccdc136, Phb1, Snx12, Mob3a, Tmem129, Stim1, Add1, Zc3h10, Scap, Nfkb1, Coro1b, Cops7a, Pdcl3, Ccdc71, Tln1, Cdk5rap2, Cradd,
Mrm1, Tdpoz3, Ap5s1, Vps11, Thtpa, Rnf220, Spopfm3, Ecsit, Ttc7, Nfe2l1, Tex261, Nubp1, Opa3, Ccdc134, Sf3b3, Ppp6r1, Ogdh, Strip1, Nipsnap2, Vrk1, Clptm1, Unc45a, Tdpoz1, Srcap, Tm9sf4,
Alg12, Sec24c, Actr1a, Ankfy1, Cox10, Ap2b1, Copg1, Alg1, Mrps14, Nacc2, Mapkap1, Rtl6, Supt16, St6gal1, Leo1, Kif1c, Usp19, Larp7, Zfp407, Emc3, Snx19, Scamp2, Snupn, Cct5, Nabp2,
Eprs1, Hip1, Nsd1, Nek9, St3gal2, Get3, Vezf1, Dnajc14, Faim, Zfp689, Tada3, Armc6, Dffa, Raver1, Pola1, Spopfm1, Sae1, Pcmt1, Gpkow, Dgka, Fiz1, Kank2, Smc1a, Plod1, Wiz,
Ric8a, Mrps16, Ipo9, Zbtb40, Tdpoz9, Mtor, Rnf216, Nup62, Nbas, Arhgap35, Atxn1l, Brpf3, Dpf2, Ppm1g, Ncoa6, Rnf167, Dennd1a, Hagh, Spopfm2, Thap11, Prcc, Esyt1, Camk2g, Vps35l, Tdpoz6,
Faiml, Aco2, Rpap1, Ssrp1, Timm22, Ints1, Uba1, Gtf3c1, Hdlbp, Htatsf1, Rraga, Kbtbd4, Tbc1d14, Zdhhc4, Flii, Dmac2, Mbtps1, Nfic, Dctn1, Tdpoz8, Zfp341, Incenp, Cyb561a3, Hirip3, Gcdh,
Pfkm, Mad1l1, Rexo4, Glb1, Nmt1, Ndrg3, Ube3c, Snd1, Slc38a10, Dhx8, Herc2, Stt3a, C1galt1c1, Fars2, AU015836, Ftsj3, Acot2, Icmt, Smarcal1, Zc3h13, Cct7, Chchd4, Dync1h1, Calm1, Vac14,
Psmd4, Glyr1, Ppp1r11, Ascc1, Rsu1, Ilrun, Slc25a38, Micall1, Phax, Slc41a3, Rpl36al, Lzic, Rcc1l, Tti1, Tdpoz2, Mycbp2, Cul1, Parva, Fbxo30, Ganab, Tmem109, Anxa6, Rnf26, Extl3, Dag1,
Elp6, Psmb6, Pcbp1, Dnajc13, Son, Ipo13, Ankrd40, Acot1, Fam193a, Tecpr2, Thada, Aars1, Ip6k3, Tdpoz4, Zmym2, Prdx1, Nptxr, Pi4ka, Rtf2, Sync
